Gene list: PA-1_cell
Species: Homo sapiens
Database: Enrichr library Jensen TISSUES
Set type: genes or proteins expressed in a tissue or cell type
Resource: http://tissues.jensenlab.org/

Genes (14):
DLX6, EIF3B, ERICH1, IP6K3, KMT2C, KMT2D, MADD, MLL4, NRAS, PAGR1, PAXIP1, PCDHB17P, PIM3, PRICKLE4
